Organism: Homo sapiens
Source: ChEA3 tissue library, colon
Content: genes co-expressed with the factor in samples of this tissue

Co-expressed genes (300):
SMG8, LINC02693, BMS1, ZNF805, NOL10, FBXO45, POLR1E, HSPA12A, MTHFD1L, ADAM21, ZNF699, CSNK2A1, FRMD5, TRMT44, RPRD1A, DDN, SLC39A6, ANKRD40, RPS6KB1, ADSL, C5orf34, FAM234B, TRIM37, ADO, NCAPD3,
TYW3, PALB2, PTPN11, FDXACB1, DHX57, KDM1A, H2BC20P, RBFA, MAK16, NCAPG, CHEK1, ATP6V1E2, GTF3C4, WDCP, RBAK, ZBED8, ZNF286A, C16orf46, NAF1, PMS2CL, ZNF629, AGO1, HEATR6, ADNP2, RAB11FIP2,
ZNF778, GAPDHS, ZFP1, LL22NC03-80A10.6, ARK2N, MPP2, ZNF35, CHUK, HASPIN, IPO9, THUMPD3, FOXK2, PCGF6, CAMSAP1, SMARCC1, CCNJ, BRMS1L, FBXO5, TSSK5P, ATG101, ZBTB39, EDRF1, UBFD1, ASB6, GCSHP5,
PRPF4, WDR3, STX6, RCL1, RPUSD2, SLC25A14, CDK2, XPO5, ETNK2, PFKM, PPAT, BRSK2, MAD2L1, AASDHPPT, SMIM13, DTNB, CCNB3, ZNF343, EMC8, RUMY1, ANKRD18EP, GEMIN5, POLR3G, WRN, USP39,
ULBP1, PLK4, FOXO3B, WDR83, CBX2, CLSPN, UTP18, TENT4A, POLR1B, TAF2, EMC1, KLHL42, CBX8, SUPT16H, SHQ1, NUP188, CHRNA5, RBBP8, C4orf46, SAV1, RFC1, PLD6, PARP1, USP42, ZNF281,
FZD6, SOCS7, AUNIP, ZNF416, OBI1, LRRC58, NBEAP3, ZNF317, NOP14, TWNK, CCNB1IP1, NSMCE3, TANC2, GRPEL2, C3orf18, MOSMO, MKRN3, HAUS6, MTHFD2, IWS1, ZMYM4, ZBTB35, MCM10, SHCBP1, ELOA,
DHX40, RRP1B, EPOP, RP11-231P20.5, EIF1AD, DHX9, IPO5, BTRC, NCAPD2, POLR1F, AHCTF1, PARP2, CKAP5, GTPBP4, TICRR, PRC1, EXOSC9, NKRF, CBX1, BBS10, NOMO1, VIRMA, SIX4, DHX8, ZNF670,
POLR3H, CCNF, CKAP2L, RNGTT, PAX9, DDX21, METTL16, HPF1, PHF13, ALKBH8, MSANTD4, RFESD, AMZ2, BRD3OS, NTMT1, CDT1, PRDX3, NF2, AADAT, BMS1P22, MFAP3L, NEDD1, NCAPG2, PBK, DPY19L1,
CHD5, SNAPC1, RRN3, KPNA6, WDR89, RADX, DNMT1, AMOTL2, CTD-2116N17.1, ABCF2, NUP93, POLR2B, DUSP9, POMGNT2, MNAT1, USP32, SACS, GMPS, AC009487.6, CDC6, QSOX2, FRAS1, RPA1, TASOR2, RP11-598P20.3,
PRIM2, DUXAP8, MED20, WDHD1, CD109, UBE2O, CHD4, EXO1, TSPAN5, UNC13A, CCT2, TLCD5, USP10, ZFP90, YEATS2, ZNF184, ZBED8L, NUP107, NBPF26, MAST1, ZIC5, DYNC1LI1, UHRF1, ZRANB1, PDP1,
NKIRAS1, CDCA4, EEF1AKMT2, ACVR2B, ZBTB6, CYB5D1, PSIP1, ARHGAP11A, FOXD1, RP11-381E24.1, RRM1, ZNF695, MCM2, TGDS, BEGAIN, ZNF146, SLC9A7, TRMT10C, ST13, UBE2F-SCLY, CBX6, HBS1L, THOC5, NAA15, TUBGCP3,
ZNF324B, SRRM3, CIMIP2B, CDC27, TXNRD3, TMED8, WDR43, LMBR1, SF3B3, NMD3, PPP2R2C, PHKA1, TCEA1P4, TRAP1, CCT8, CAMK2N2, EXTL3, ZC3HC1, DEPDC1B, BIRC5, PARP16, RP5-1021I20.4, RFWD3, NOC3L, CIBAR1

Transcription factor: ZKSCAN2 (zinc finger with KRAB and SCAN domains 2)
